# cone-rod dystrophy 20

Organism: Danio rerio
Source: Alliance of Genome Resources disease annotations
Evidence codes: IEA electronic annotation

A cone-rod dystrophy that has material basis in homozygous or compound heterozygous mutation in the POC1B gene on chromosome 12q21.

Associated genes (1):
- poc1b (POC1 centriolar protein B): implicated via orthology, IEA based on POC1B (Hsa)

Identifier: DOID:0111026
Synonyms: CORD 20; CORD20; POC1B-RELATED CONDITION; POC1B-RELATED DISORDERS
Parent terms: is a cone-rod dystrophy; is a retinitis pigmentosa
